Curated Gene Ontology annotations of one organism
Evidence codes: IDA direct assay; ISS sequence or structural similarity

extracellular region (cellular component, GO:0005576)
- far-1 (Fatty-acid and retinol-binding protein 1): located in, IDA PMID:12106870

fatty acid binding (molecular function, GO:0005504)
- far-1: enables, ISS PMID:12106870

retinol binding (molecular function, GO:0019841)
- far-1: enables, ISS PMID:12106870

Organism: Onchocerca gutturosa
